# Layer 6 Glutamatergic Neuron, Intratelencephalon-Projecting 2 CL0000679

Organism: Homo sapiens
Source: Enrichr library Azimuth Cell Types 2021
Set type: marker genes of a cell type
Resource: https://azimuth.hubmapconsortium.org/

Genes (10):
SH2D1B, TSHZ2, EDIL3, ADAMTS16, PXDN, MYO1D, CNTN5, TMEM244, PDE1A, ANO3
